Organism: Mus musculus
Source: miEAA, NPInter mature

microRNAs (3):
- mmu-miR-294-3p
- mmu-miR-295-3p
- mmu-miR-343

microRNA set: Cstb
